Organism: Homo sapiens
Source: miEAA, NPInter precursor

microRNAs (1):
- hsa-mir-24-1

microRNA set: RP1-178F10.3
